# regulation of hydrogen peroxide metabolic process

Organism: Macaca mulatta
Source: Gene Ontology annotations
Aspect: biological process
Evidence codes: IBA biological aspect of ancestor; IEA electronic annotation

Any process that modulates the frequency, rate or extent of the chemical reactions and pathways involving hydrogen peroxide.

Genes annotated directly (2):
- NOXA1 (NADPH oxidase activator 1): involved in, IBA; IEA
- PINK1 (PTEN induced kinase 1): involved in, IEA

Further genes annotated to more specific terms (5):
DUOXA1, DUOXA2, HDAC6, SNCA, ZNF205

Identifier: GO:0010310
Synonyms: regulation of hydrogen peroxide metabolism
Parent terms: is a regulation of reactive oxygen species metabolic process
Regulates: regulates hydrogen peroxide metabolic process
Child terms with annotated genes: negative regulation of hydrogen peroxide metabolic process (1); regulation of hydrogen peroxide biosynthetic process (3); regulation of hydrogen peroxide catabolic process (1)
